GO term: subpallium neuron fate commitment
Species: Rattus norvegicus
Database: Gene Ontology annotations
Description: The process in which in the subpallium, the developmental fate of a cell becomes restricted such that it will develop into a neuron. The subpallium is the base region of the telencephalon.
Identifier: GO:0060163
Parent terms: is a neuron fate commitment; part of subpallium development
Aspect: biological process
Evidence codes: ISO sequence orthology

Genes annotated directly (2):
- Gsx2 (GS homeobox 2): acts upstream of or within, ISO
- Ascl1 (achaete-scute family bHLH transcription factor 1): acts upstream of or within, ISO
